resistance to chemicals: increased (miconazole)
Candida albicans SC5314, Candida Genome Database phenotype annotations

Parent terms: is a resistance to chemicals: increased

Genes whose perturbation gives this phenotype (4):
- POL32 (DNA polymerase delta subunit): null, homozygous diploid, classical genetics PMID:36601868
- REP1 (Rep1p): null, homozygous diploid, classical genetics PMID:19527793
- ROA1 (Roa1p): null, homozygous diploid, classical genetics PMID:29158264
- TOP2 (DNA topoisomerase 2): null, homozygous diploid, classical genetics PMID:20223895
